regulation of glycogen metabolic process
Homo sapiens, miEAA, miRPathDB GO Biological process mature

microRNAs (10):
- hsa-miR-100-5p
- hsa-miR-105-5p
- hsa-miR-125a-5p
- hsa-miR-125b-5p
- hsa-miR-126-3p
- hsa-miR-184
- hsa-miR-29a-3p
- hsa-miR-339-3p
- hsa-miR-744-5p
- hsa-miR-99a-5p
